SUMO activating enzyme complex
Aspergillus nidulans FGSC A4, Gene Ontology annotations

A conserved heterodimeric complex with SUMO activating enzyme activity.

Identifier: GO:0031510
Synonyms: SAE; SUMO E1 activator enzyme complex
Parent terms: is a nuclear protein-containing complex; is a catalytic complex
Aspect: cellular component
Evidence codes: IBA biological aspect of ancestor

Genes annotated directly (1):
- ANIA_02450 (E1 ubiquitin-activating protein ubaB): part of, IBA
